Organism: Homo sapiens
Source: ChEA3 tissue library, upper GI
Content: genes co-expressed with the factor in samples of this tissue

Co-expressed genes (300):
RP11-101O6.2 TNF RP11-548K12.2 RNASE1 CTC-563A5.4 HLA-DPB2 MRPS36P1 RP11-157G21.2 CD300LB ADGRG5 SCB-64M4.1 CCR5 GPR171 WDFY4 FPR1 ZNF280D P2RY14 RP11-297L17.6 ZNF790 LYVE1 GPR82 RP11-368M16.6 CTD-2290C23.2 RCSD1 RP11-204K16.1
LTC4S HHEX FOLR2 TFEC SPATA6L GPR183 ZC3H11D CD36 ABCC9 RP3-522P13.1 IL4I1 HSPA8P14 HPGDS ADAM3A RPL13P2 RP11-668G10.2 FMNL1 TMEM220 MDM4 VSIG4 SZT2 ATF5 LAIR1 SIGLEC7 EVI2B
SIDT1 FAM228B CYSLTR1 FAM241A AC008759.1 CDC42SE2 CLN5 LPIN1 NCF4 USP33 RP11-124L9.2 ADGRE2 IPO5P1 KIAA1328 KLHDC7B AC073333.1 AC092933.4 RNF144B NOPCHAP1 KYNU CLPX ZNF506 SNX14 LY96 ZNF37A
SMAD2 SCN4B CSF1R PLD4 CDKL5 TPRXL STX11 HTN3 VMO1 MIPOL1 SNX20 TTC7B ATP8B4 RPAP2 HCST TCAF2 FRK PUS7L IL10RA CCDC144A SLC46A3 CLDN19 TMEM106A VGLL3 OVGP1
DPH6 FCRL5 FBXO15 AL049794.1 MS4A4A PMS2P3 DOK2 PARP15 FSIP2 UHRF2 TFPI RP11-229M1.2 PDE4DIP GPR34 TMEM45A NCKAP1L TNFSF14 SYTL2 B4GALNT2 ARHGAP28 KLRD1 RPS6KA5 UNC13C MPV17L HTN1
TYROBP TNFRSF11A CFLAR SLC25A30 ZNF200 TMEM212 REL POU2F2 CDH23 CD86 WIPI1 BMS1P13 ARHGAP25 FCGR1A RP11-299J3.6 EAF2 PTMAP4 TLR1 MS4A6A INTU CFAP69 ADAM32 MKRN2OS RP11-632K20.2 CYRIA
CFAP54 NCF1B CFAP418 SULT1B1 CACNG8 KANSL1L ZNF490 SFT2D2 CHM LCLAT1 RP11-536C10.3 RPL34P26 WDPCP CCL4L2 MCUR1 AFF3 NFX1 MTR CPLANE1 ACAP1 SCD5 HLA-DQA1 TCTN2 IL15RA ZNF430
PEAK1 PCDHA4 ZNF891 CCDC125 DDX6 SOD2 SHPRH LILRB1 TNFRSF1B ZNF80 C4BPB RP11-1223D19.1 HESX1 NXNL2 RNASE6 EIF4E AGAP4 HAAO ATM ZNF37BP CYTH4 ACOT11 ADGRG2 TCL1A DYNAP
GYG2P1 RP11-9J18.1 CCDC152 RP11-749H20.3 ABCA9 MCF2L2 SPTLC3 ZNF486 FGD2 TBC1D8B TLR7 TRAPPC3L GSAP BLOC1S6 KLF2 GPR137C WHAMM CCDC169 KIF17 AC017081.1 AC017081.3 ATXN3 MS4A7 C4orf36 CCDC122
AP4S1 CTD-2339M3.1 DOCK8 FCRLA ASB3 ERBIN NUFIP1P1 ABCD2 CASS4 C2CD3 MTO1 CYP46A1 GNRHR2 AP000769.1 FAM153B HYKK LINC02898 RILPL1 TENT5A NTRK3 RP11-313J2.1 BMF INPP5D MYO1F ZBTB8B
NEDD4 IGHVII-30-43 ZNF592 CMTM3 NAV3 CXCR4 CREM PDE12 BRWD1 F13A1 PRDM9 SGK3 DENND5A CCDC144BP ZNF224 SCAND2P PLEKHA5 FAM151B C5AR2 SHISA9 CTD-2265D6.2 RASEF XAF1 FRMD8P1 ZNF480
KPTN ADAMTSL3 RNASEL RP4-675G8.3 FCER1G GSDMB ZNF683 ATP9B AC093642.5 TAF8 REXO1L1P LRRC70 ST6GALNAC4P1 FAM111B FCRL2 TRIM69 POM121L7P LILRB4 STOML1 PALS2 ARRDC5 ERVW-1 RP11-471J7.1 ACTR3C RP11-274B21.1

Transcription factor: ZNF124 (zinc finger protein 124)
